Transcription factor: GC (GC vitamin D binding protein)
Species: Homo sapiens
Database: TFLink, small- and large-scale evidence

Targets (2):
MUC2, THBS1
